# inner dental epithelium

Organism: Danio rerio
Source: Alliance of Genome Resources curated wild-type expression
Aspect: zebrafish anatomy

Inner layer of the dental organ, composed of ameloblasts.

Genes expressed here (6):
- dlx4b (distal-less homeobox 4b): (Larval:Day 4, RNA in situ) PMID:16509892
- dlx5a (distal-less homeobox 5a): (Larval:Protruding-mouth, RNA in situ) PMID:16509892; (Larval:Day 4, RNA in situ) PMID:16509892
- enam (enamelin): (Adult, RNA in situ) PMID:33506188
- ambn (ameloblastin): (Adult, RNA in situ) PMID:33506188
- rspo2 (R-spondin 2): (Adult, RNA in situ) PMID:33712657
- rspo3 (R-spondin 3): (Adult, RNA in situ) PMID:33712657

Identifier: ZFA:0005136
Synonyms: ide; inner enamel epithelium
Parent terms: is a dental epithelium; part of dental organ
